# language disorder

Organism: Homo sapiens
Source: DISEASES (Jensen lab), experiments channel; confidence from 1 to 5

A communication disorder that involves the processing of linguistic information.

Genes annotated directly: confidence 1, TIGA (17):
- GMPR2 (guanosine monophosphate reductase 2)
- ADCY4 (adenylate cyclase 4)
- NYNRIN (NYN domain and retroviral integrase containing)
- TGM1 (transglutaminase 1)
- RIPK3 (receptor interacting serine/threonine kinase 3)
- RABGGTA (Rab geranylgeranyltransferase subunit alpha)
- CIDEB (cell death inducing DFFA like effector b)
- TINF2 (TERF1 interacting nuclear factor 2)
- DHRS1 (dehydrogenase/reductase 1)
- LTB4R2 (leukotriene B4 receptor 2)
- NOP9 (NOP9 nucleolar protein)
- TSSK4 (testis specific serine kinase 4)
- MDP1 (magnesium dependent phosphatase 1)
- NEDD8 (NEDD8 ubiquitin like modifier)
- LTB4R (leukotriene B4 receptor)
- CHMP4A (charged multivesicular body protein 4A)
- NFATC4 (nuclear factor of activated T cells 4)

Identifier: DOID:93
Synonyms: acquired language disorder; acquired language disorders; language disorders
Parent terms: is a communication disorder
